Gene set: gonad small WBPhenotype:0001957
Species: Caenorhabditis elegans
Database: WormEnrichr library RNAi Phenotypes WormBase 2018
Set type: genes associated with a phenotype

Genes (87):
- rpl-39 (Large ribosomal subunit protein eL39)
- rps-5 (Small ribosomal subunit protein uS7)
- prg-1 (Piwi-like protein 1)
- ZC434.4 (Ribosomal RNA-processing protein 7 homolog)
- copb-2 (putative coatomer subunit beta')
- eif-3.C (Eukaryotic translation initiation factor 3 subunit C)
- sly-1 (Sec1 family domain-containing protein 1)
- ran-2 (Ran GTPase-activating protein 2)
- eef-1A.2 (Elongation factor 1-alpha)
- vha-11 (V-type proton ATPase subunit C)
- cdk-1 (Cyclin-dependent kinase 1)
- imb-3 (Importin N-terminal domain-containing protein)
- rps-3A (Small ribosomal subunit protein eS1)
- his-68 (Histone H2A)
- sec-23 (Protein transport protein SEC23)
- rps-7 (Small ribosomal subunit protein eS7)
- rab-11.2 (Ras-related protein Rab-25)
- copd-1 (putative coatomer subunit delta)
- rpl-26 (Large ribosomal subunit protein uL24)
- inx-14 (Innexin-14)
- mog-5 (putative pre-mRNA-splicing factor ATP-dependent RNA helicase mog-5)
- rps-26 (Small ribosomal subunit protein eS26)
- rpl-13 (Large ribosomal subunit protein eL13)
- eif-3.I (Eukaryotic translation initiation factor 3 subunit I;Serine-threonine kinase receptor-associated protein)
- fasn-1 (Fatty acid synthase)
- rpt-4 (putative 26S proteasome regulatory subunit 10B)
- acs-1 (Medium-chain acyl-CoA ligase ACSF2, mitochondrial)
- his-33 (Histone H2A)
- his-7 (Histone H2A)
- inx-9 (Innexin)
- mpk-1 (Mitogen-activated protein kinase mpk-1)
- hars-1 (Histidine--tRNA ligase)
- rpl-23A.2 (Large ribosomal subunit protein uL23B)
- his-47 (Histone H2A)
- rps-20 (Small ribosomal subunit protein uS10)
- pas-4 (Proteasome subunit alpha type-7)
- snr-7 (putative small nuclear ribonucleoprotein G)
- trcs-2 (TRansport of membrane to Cell Surface)
- csn-6 (COP9 signalosome complex subunit 6)
- eif-2beta (Eukaryotic translation initiation factor 2 subunit 2)
- pas-5 (Proteasome subunit alpha type-5)
- his-61 (Histone H2A)
- lpin-1 (LNS2/PITP domain-containing protein)
- chs-1 (Chitin synthase chs-1)
- ned-8 (Ubiquitin-like protein NEDD8)
- his-21 (Histone H2A)
- mup-4 (Transmembrane matrix receptor MUP-4)
- rps-9 (Small ribosomal subunit protein uS4)
- Y48G8AL.7 (Origin recognition complex subunit 6)
- rpl-17 (Large ribosomal subunit protein uL22)
- rpl-10a (Large ribosomal subunit protein uL1)
- rps-19 (Small ribosomal subunit protein eS19)
- cdc-25.1 (M-phase inducer phosphatase cdc-25.1)
- his-57 (Histone H2A)
- ubq-2 (Ubiquitin)
- his-31 (Histone H4)
- rps-10 (Plectin/eS10 N-terminal domain-containing protein)
- inx-8 (Innexin-8)
- C05C8.7 (mannose-6-phosphate isomerase)
- rps-8 (Small ribosomal subunit protein eS8)
- ctps-1 (CTP synthase)
- grl-10 (Ground-like domain-containing protein)
- cmd-1 (Calmodulin;EF-hand domain-containing protein)
- rpl-31 (Large ribosomal subunit protein eL31)
- rbx-1 (RING-box protein 1)
- snr-5 (putative small nuclear ribonucleoprotein F)
- rpl-19 (Large ribosomal subunit protein eL19)
- his-51 (Histone H2A)
- ostb-1 (Dolichyl-diphosphooligosaccharide--protein glycosyltransferase 48 kDa subunit)
- rpn-6.1 (putative 26S proteasome regulatory subunit rpn-6.1)
- his-18 (Histone H4)
- rab-11.1 (Ras-related protein rab-11.1)
- rpl-4 (Large ribosomal subunit protein uL4)
- cyb-3 (G2/mitotic-specific cyclin-B3)
- erfa-1 (Eukaryotic peptide chain release factor subunit 1)
- rps-27A (Ubiquitin-like protein 1)
- chch-3 (MICOS complex subunit MIC19)
- eef-1A.1 (Elongation factor 1-alpha)
- his-19 (Histone H2A)
- lsm-5 (U6 snRNA-associated Sm-like protein LSm5)
- rpl-15 (Large ribosomal subunit protein eL15)
- rike-1 (RING-type domain-containing protein)
- his-65 (Histone H2A)
- vps-4 (vesicle-fusing ATPase)
- rpl-12 (Large ribosomal subunit protein uL11)
- rps-23 (Small ribosomal subunit protein uS12)
- fib-1 (rRNA 2'-O-methyltransferase fibrillarin)
